GO0010916 negative regulation of very low density lipoprotein particle clearance
Homo sapiens, miEAA, miRWalk GO mature

microRNAs (3):
hsa-miR-26b-5p, hsa-miR-335-5p, hsa-miR-615-3p
